GO term: maintenance of protein location in nucleus
Species: Caenorhabditis elegans
Database: Gene Ontology annotations
Description: Any process in which a protein is maintained in the nucleus and prevented from moving elsewhere. These include sequestration within the nucleus, protein stabilization to prevent transport elsewhere and the active retrieval of proteins that escape the nucleus.
Identifier: GO:0051457
Synonyms: maintenance of nuclear protein localization; maintenance of protein location in cell nucleus
Parent terms: is a maintenance of protein localization in organelle; part of protein localization to nucleus
Aspect: biological process
Evidence codes: IMP mutant phenotype; NAS non-traceable author statement

Genes annotated directly (5):
- sir-2.1 (NAD-dependent protein deacetylase sir-2.1): involved in, NAS PMID:16777605
- par-5 (14-3-3 domain-containing protein;14-3-3-like protein 1): involved in, NAS PMID:16777605
- ftt-2 (14-3-3 domain-containing protein;14-3-3-like protein 2): involved in, NAS PMID:16777605
- daf-16 (Forkhead box protein O): involved in, NAS PMID:16777605
- sma-6 (Serine/threonine-protein kinase receptor sma-6): involved in, IMP PMID:12397107

Complexes and other annotated entities (3):
- daf-16-sir-2.1 complex: involved in, NAS PMID:16777605
- sir-2.1-ftt-2 complex: involved in, NAS PMID:16777605
- sir-2.1-par-5 complex: involved in, NAS PMID:16777605
